GO term: BBSome binding
Species: Macaca mulatta
Database: Gene Ontology annotations
Description: Binding to a BBSome complex.
Identifier: GO:0062063
Parent terms: is a protein-containing complex binding
Aspect: molecular function
Evidence codes: IBA biological aspect of ancestor; IEA electronic annotation

Genes annotated directly (2):
- IQCB1 (IQ motif containing B1): enables, IEA
- DZIP1 (DAZ interacting zinc finger protein 1): enables, IEA; IBA
